deoxyguanosine kinase activity
Drosophila melanogaster, Gene Ontology annotations

Catalysis of the reaction: 2'-deoxyguanosine + ATP = ADP + dGMP + 2 H+.

Identifier: GO:0004138
Parent terms: is a deoxynucleoside kinase activity
Aspect: molecular function
Evidence codes: IDA direct assay

Genes annotated directly (1):
- dnk (deoxyribonucleoside kinase): enables, IDA PMID:34768989
